e14-deletion iModulon
Escherichia coli K-12 MG1655, iModulonDB, dataset precise278

Function: Removal of e14 prophage
Category: Genomic Alterations
Method: independent component analysis of an RNA expression compendium
Expression variance explained: 0.09%

Member genes:
- ymfD (b1137): e14 prophage; putative SAM-dependent methyltransferase [Coenzyme transport and metabolism]
- ymfE (b1138): e14 prophage; uncharacterized protein YmfE
- lit (b1139): e14 prophage; cell death peptidase Lit [Post-translational modification, protein turnover,and chaperones]
- intE (b1140): e14 prophage; putative integrase [Replication, recombination and repair]
- ymfI (b1143): e14 prophage; protein YmfI
- ymfK (b1145): e14 prophage; putative repressor protein YmfK [Transcription]
- mcrA (b1159): e14 prophage; 5-methylcytosine-specific restriction enzyme McrA [Defense mechanisms]
- ynfM (b1596): putative transporter YnfM [Amino acid transport and metabolism]
- crp (b3357): DNA-binding transcriptional dual regulator CRP [Transcription]
- icdC (b4519): protein IcdC [Energy production and conversion]
- aaaE (b4693): e14 prophage
